Organism: Mus musculus
Source: MSigDB 2026.2.Mm, GO biological process

Members (8):
- Ch25h (cholesterol 25-hydroxylase)
- Cxcl13 (C-X-C motif chemokine ligand 13)
- Cyp7b1 (cytochrome P450, family 7, subfamily b, polypeptide 1)
- Gas6 (growth arrest specific 6)
- Hsd3b7 (hydroxy-delta-5-steroid dehydrogenase, 3 beta- and steroid delta-isomerase 7)
- Il4 (interleukin 4)
- Ptk2b (PTK2 protein tyrosine kinase 2 beta)
- Xcl1 (chemokine (C motif) ligand 1)

Gene list: GOBP_B_CELL_CHEMOTAXIS
B cell chemotaxis
Exact source: GO:0035754
